Organism: Homo sapiens
Source: miEAA, miRWalk GO mature

microRNAs (6):
hsa-miR-146a-5p, hsa-miR-150-5p, hsa-miR-224-5p, hsa-miR-26b-5p, hsa-miR-335-5p, hsa-miR-98-5p

microRNA set: GO0016494 c x c chemokine receptor activity
